Organism: Mus musculus
Source: Rat Genome Database disease ontology annotations
Evidence codes: IAGP association of genotype and phenotype; ISO sequence orthology

Genes annotated directly (2):
- Col11a2 (collagen, type XI, alpha 2): IAGP from MouseDO; ISO from OMIM; ISO from ClinVar PMID:10677296; 2 more
- Col2a1 (collagen, type II, alpha 1): ISO from CTD PMID:16189708; ISO from ClinVar PMID:25741868

Disease: otospondylomegaepiphyseal dysplasia, autosomal recessive
An osteochondrodysplasia that results from mutations autosomal recessive inheritance of mutations in the COL11A2 gene which results in enlargement of the located in epiphysis in located in hand and located in foot, distinct facial features, platyspondyly and hearing loss.
Identifier: DOID:0080026
Synonyms: chondrodystrophy with sensorineural deafness; Insley-Astley syndrome; mega-epiphyseal dwarfism; megaepiphyseal dwarfism; Nance Insley syndrome; Nance-Sweeney chondrodysplasia
Parent terms: is a autosomal recessive disease; is a sensorineural hearing loss; is a osteochondrodysplasia; is a Dwarfism
